# TBA (M128)

Organism: Homo sapiens
Source: Blood transcription modules (Li and others, 2014)

Genes (12):
- CLK1 (CDC like kinase 1)
- CCNC (cyclin C)
- USP1 (ubiquitin specific peptidase 1)
- SREK1 (splicing regulatory glutamic acid and lysine rich protein 1)
- PSMC6 (proteasome 26S subunit, ATPase 6)
- CCNT2 (cyclin T2)
- SP3 (Sp3 transcription factor)
- PIK3C2A (phosphatidylinositol-4-phosphate 3-kinase catalytic subunit type 2 alpha)
- RNF139 (ring finger protein 139)
- RNF6 (ring finger protein 6)
- NDUFA5 (NADH:ubiquinone oxidoreductase subunit A5)
- ARID4A (AT-rich interaction domain 4A)
